Organism: Homo sapiens
Source: Enrichr library GO Biological Process 2026
Set type: genes annotated to a Gene Ontology biological process
Resource: http://www.geneontology.org/

Genes (31):
ADRA2A BAIAP3 CBARP DOC2A DOC2B KCNB1 RAB3GAP1 REST RPH3A RPH3AL SCAMP5 STX1A STXBP1 STXBP3 SYT1 SYT10 SYT11 SYT12 SYT13 SYT15 SYT15B SYT17 SYT2 SYT3 SYT4
SYT5 SYT6 SYT7 SYT8 SYT9 TRPV6

Gene set: Regulation of Calcium Ion-Dependent Exocytosis (GO:0017158)
